Organism: Rattus norvegicus
Source: Gene Ontology annotations
Aspect: biological process
Evidence codes: IEA electronic annotation; ISO sequence orthology

Genes annotated directly (1):
- Slc5a8 (solute carrier family 5 member 8): acts upstream of or within, ISO | involved in, IEA; ISO

GO term: propanoate transmembrane transport
The directed movement of propionate into, out of or within a cell, or between cells, by means of some agent such as a transporter or pore.
Identifier: GO:0015730
Synonyms: propionate transport
Parent terms: is a short-chain fatty acid transmembrane transport
